# telomere maintenance via telomere lengthening

Organism: Dictyostelium discoideum
Source: Gene Ontology annotations
Aspect: biological process
Evidence codes: IBA biological aspect of ancestor

Any process that contributes to the maintenance of proper telomeric length and structure by affecting and monitoring the activity of telomeric proteins and lengthening the telomeric DNA.

Genes annotated directly (1):
- DDB_G0279501 (hypothetical protein): involved in, IBA

Further genes annotated to more specific terms (4):
- nola1 (Gar1 family protein)
- rfa1 (OB fold-containing protein, nucleic acid binding)
- rad50 (DNA recombination/repair protein)
- DDB_G0293918 (hypothetical protein)

Identifier: GO:0010833
Parent terms: is a telomere maintenance
Child terms with annotated genes: telomere maintenance via telomerase (4)
